Organism: Xenopus tropicalis
Source: Alliance of Genome Resources disease annotations
Evidence codes: IEA electronic annotation

Associated genes (1):
- vwa3b (von Willebrand factor A domain containing 3B): implicated via orthology, IEA based on VWA3B (Hsa)

Disease: autosomal recessive spinocerebellar ataxia 22
An autosomal recessive cerebellar ataxia that has material basis in homozygous or compound heterozygous mutation in the VWA3B gene on chromosome 2q11.2.
Identifier: DOID:0111614
Synonyms: SCAR22; VWA3B-RELATED CONDITION
Parent terms: is a autosomal recessive cerebellar ataxia
